regulation of mitochondrial DNA replication
Gallus gallus, Gene Ontology annotations

Any process that modulates the rate, frequency or extent of the process in which new strands of DNA are synthesized in the mitochondrion.

Identifier: GO:0090296
Parent terms: is a regulation of DNA-templated DNA replication; is a regulation of mitochondrial DNA metabolic process
Regulates: regulates mitochondrial DNA replication
Child terms with annotated genes: positive regulation of mitochondrial DNA replication (1); negative regulation of mitochondrial DNA replication (1)
Aspect: biological process
Evidence codes: IEA electronic annotation

Genes annotated directly (1):
- METTL4 (methyltransferase like 4): involved in, IEA

Further genes annotated to more specific terms (2):
- ENDOG (endonuclease G)
- LIG3 (DNA ligase 3)
